tRNA-specific adenosine-37 deaminase activity
Rattus norvegicus, Gene Ontology annotations

Catalysis of the reaction: adenosine-37 + H2O = inosine-37 + NH4+, in a tRNA-Ala molecule.

Identifier: GO:0043829
Synonyms: tRNA(Ala)-A37 deaminase activity; tRNA-specific adenosine deaminase 1
Parent terms: is a tRNA-specific adenosine deaminase activity
Aspect: molecular function
Evidence codes: IEA electronic annotation

Genes annotated directly (1):
- Adat1 (adenosine deaminase, tRNA-specific 1): enables, IEA
